GeneRIF Biological Term Annotations
Organism: Homo sapiens
Source: Harmonizome
Statements describing functions of genes distilled from biomedical publications

## varenicline
Genes: CHRNA4, CHRNA7, CHRNB2, DNMT1, SLC22A1, SLC22A2

## cx3c
Genes: CX3CL1, CX3CR1

## mirna449a
Genes: CHI3L1, IL6R, MIR107, MIR449A, NOTCH1

## mirna224
Genes: MIR224, PHLPP1, PHLPP2

## baldness
Genes: AR, EDA2R, ESR2, NF1, SRD5A1, SRD5A2

## calcaneal
Genes: CASR, CMKLR1, IGF1, TGFB1, VDR, WNT16

## pigmenti
Genes: CCL11, IKBKG, NFKB1

## t69
Genes: BCL2, MYB, NFIB, PRKG1, TRPC6

## steatorrhea
Genes: CELA1, LPL

## sparsely
Genes: GHR, GJB1, HBEGF, SRC, STAT3

## pp211s
Genes: ELN, FBLN5

## p01
Genes: CCR5, HLA-B

## osteosclerosis
A bone remodeling disease that results_in abnormal elevated bone density or mass. (Human Disease Ontology, DOID_4254)
Genes: FAM20C, FGF23, IL11, MPL, TNFRSF11B

## choroidopathy
Genes: IL10, TNF

## p0444
Genes: CTAG1B, MAGEA3, MAGEA4

## fascia
A sheet of connective tissue covering or binding together body structures as muscles. (BRENDA Tissue and Enzyme Source Ontology, BTO_0002930)
Genes: COL1A1, COL3A1, CTNNB1, NGF, PON1, POSTN

## angiectatic
Genes: OGA, TGFBR3

## ppef
Genes: MAP3K5, PPEF2

## mir2861
Genes: MIR2861, MIR451A

## cecal
Genes: BCL2, IL6, MIR143, TLR3

## pym
Genes: CA9, PYM1

## fechtner
Genes: MYH9, MYL7

## phox2
Genes: CHRNA3, PHOX2A, SCG2

## semi
Genes: CD4, FOXP3, IL2RA

## interphalangeal
Genes: IL10, IL1B, IL6

## vesicoureteric
Genes: ACE, KLK1, RET, ROBO2, SPP1, TGFB1

## myh
Genes: APEX1, MUTYH, MYH15, OGG1, RAD9A

## sec2324
Genes: SAR1A, SEC13, SEC22A, SEC23A, SEC24B, SEC31A

## hypochondroplasia
An osteochondrodysplasia that has_material_basis_in mutation in the FGFR3 gene which affects ossification of cartilage and results_in short limb dwarfism. (Human Disease Ontology, DOID_0080041)
Genes: FGFR3, SHOX

## quinacrine
Genes: FER, NFKB1, TNFSF10

